Gene set: Abnormal Cardiovascular System Physiology MP:0001544
Species: Mus musculus
Database: Enrichr library MGI Mammalian Phenotype Level 4 2024
Set type: genes associated with a phenotype
Resource: http://www.informatics.jax.org/

Genes (148):
- Arrb1 (arrestin, beta 1)
- Ppp1r12b (protein phosphatase 1, regulatory subunit 12B)
- Rdh10 (retinol dehydrogenase 10 (all-trans))
- Stmp1 (short transmembrane mitochondrial protein 1)
- Ptpro (protein tyrosine phosphatase receptor type O)
- Scn5a (sodium channel, voltage-gated, type V, alpha)
- Slc6a6 (solute carrier family 6 (neurotransmitter transporter, taurine), member 6)
- Pdlim5 (PDZ and LIM domain 5)
- Srl (sarcalumenin)
- Rnf4 (ring finger protein 4)
- Ltbp4 (latent transforming growth factor beta binding protein 4)
- Cox6a2 (cytochrome c oxidase subunit 6A2)
- Mmp2 (matrix metallopeptidase 2)
- Fermt3 (fermitin family member 3)
- Mir208a (microRNA 208a)
- Nfatc1 (nuclear factor of activated T cells, cytoplasmic, calcineurin dependent 1)
- Csrp3 (cysteine and glycine-rich protein 3)
- Raf1 (Raf1 proto-oncogene, serine/threonine kinase)
- Emd (emerin)
- Foxp2 (forkhead box P2)
- Tnnc1 (troponin C, cardiac/slow skeletal)
- Gla (galactosidase, alpha)
- Dbnl (drebrin-like)
- Tbx5 (T-box 5)
- F2r (coagulation factor II thrombin receptor)
- Ighm (immunoglobulin heavy constant mu)
- Notch2 (notch 2)
- Cnot3 (CCR4-NOT transcription complex, subunit 3)
- Aars1 (alanyl-tRNA synthetase 1)
- Klk1 (kallikrein 1)
- Vcan (versican)
- Lepr (leptin receptor)
- Hspb8 (heat shock protein family B (small) member 8)
- Scn1a (sodium channel, voltage-gated, type I, alpha)
- Adra1d (adrenergic receptor, alpha 1d)
- Rit1 (Ras-like without CAAX 1)
- Pdc (phosducin)
- Pkn1 (protein kinase N1)
- Nos2 (nitric oxide synthase 2, inducible)
- Ppara (peroxisome proliferator activated receptor alpha)
- Plin5 (perilipin 5)
- Kcna1 (potassium voltage-gated channel, shaker-related subfamily, member 1)
- Col1a1 (collagen, type I, alpha 1)
- Arid2 (AT-rich interaction domain 2)
- Xirp2 (xin actin-binding repeat containing 2)
- Agtr1a (angiotensin II receptor, type 1a)
- Htr2b (5-hydroxytryptamine (serotonin) receptor 2B)
- Tbxa2r (thromboxane A2 receptor)
- Itgb1 (integrin beta 1 (fibronectin receptor beta))
- Rangrf (RAN guanine nucleotide release factor)
- Adipoq (adiponectin, C1Q and collagen domain containing)
- Ptgir (prostaglandin I receptor (IP))
- Oxt (oxytocin)
- Itgb8 (integrin beta 8)
- Nos3 (nitric oxide synthase 3, endothelial cell)
- Ccr5 (C-C motif chemokine receptor 5)
- Ctsl (cathepsin L)
- Nos1 (nitric oxide synthase 1, neuronal)
- Foxp4 (forkhead box P4)
- Fas (Fas cell surface death receptor)
- Rasa1 (RAS p21 protein activator 1)
- Gipc1 (GIPC PDZ domain containing family, member 1)
- Epha3 (Eph receptor A3)
- Ckmt2 (creatine kinase, mitochondrial 2)
- Hopx (HOP homeobox)
- Eln (elastin)
- Dnah5 (dynein, axonemal, heavy chain 5)
- Commd9 (COMM domain containing 9)
- Ncf1 (neutrophil cytosolic factor 1)
- Slc8a1 (solute carrier family 8 (sodium/calcium exchanger), member 1)
- Ryr2 (ryanodine receptor 2, cardiac)
- Prkcd (protein kinase C, delta)
- Ace (angiotensin I converting enzyme)
- Sod1 (superoxide dismutase 1, soluble)
- Prokr1 (prokineticin receptor 1)
- Myoz2 (myozenin 2)
- Npy1r (neuropeptide Y receptor Y1)
- Tnnt2 (troponin T2, cardiac)
- Ddah1 (dimethylarginine dimethylaminohydrolase 1)
- Myh6 (myosin, heavy polypeptide 6, cardiac muscle, alpha)
- Rock2 (Rho-associated coiled-coil containing protein kinase 2)
- Mir22 (microRNA 22)
- Actn2 (actinin alpha 2)
- Sos1 (SOS Ras/Rac guanine nucleotide exchange factor 1)
- Kcnh2 (potassium voltage-gated channel, subfamily H (eag-related), member 2)
- Cacnb2 (calcium channel, voltage-dependent, beta 2 subunit)
- Nfat5 (nuclear factor of activated T cells 5)
- Nppa (natriuretic peptide type A)
- Jph2 (junctophilin 2)
- Kcne5 (potassium voltage-gated channel subfamily E regulatory subunit 5)
- Tgm2 (transglutaminase 2, C polypeptide)
- Adora2a (adenosine A2a receptor)
- Cfp (complement factor properdin)
- Lep (leptin)
- Cacna1g (calcium channel, voltage-dependent, T type, alpha 1G subunit)
- Des (desmin)
- Pdcd1 (programmed cell death 1)
- Hadhb (hydroxyacyl-CoA dehydrogenase trifunctional multienzyme complex subunit beta)
- Epas1 (endothelial PAS domain protein 1)
- Col15a1 (collagen, type XV, alpha 1)
- Nrg1 (neuregulin 1)
- Adrb1 (adrenergic receptor, beta 1)
- Trp53 (transformation related protein 53)
- Mtm1 (X-linked myotubular myopathy gene 1)
- Uvrag (UV radiation resistance associated gene)
- Ace2 (angiotensin converting enzyme 2)
- Ywhaq (tyrosine 3-monooxygenase/tryptophan 5-monooxygenase activation protein theta)
- Spp1 (secreted phosphoprotein 1)
- Cd36 (CD36 molecule)
- Fxyd1 (FXYD domain-containing ion transport regulator 1)
- Lamp2 (lysosomal-associated membrane protein 2)
- Elk3 (ETS transcription factor ELK3)
- Hrh3 (histamine receptor H3)
- Cert1 (ceramide transporter 1)
- Gja1 (gap junction protein, alpha 1)
- Cyp51 (cytochrome P450, family 51)
- Med1 (mediator complex subunit 1)
- Pnpla2 (patatin-like phospholipase domain containing 2)
- Dnm1l (dynamin 1-like)
- Gata3 (GATA binding protein 3)
- Mlip (muscular LMNA-interacting protein)
- Ighmbp2 (immunoglobulin mu DNA binding protein 2)
- Smad6 (SMAD family member 6)
- Vegfa (vascular endothelial growth factor A)
- Shc1 (src homology 2 domain-containing transforming protein C1)
- Ackr3 (atypical chemokine receptor 3)
- Hdac2 (histone deacetylase 2)
- Fhl1 (four and a half LIM domains 1)
- Vegfb (vascular endothelial growth factor B)
- Rock1 (Rho-associated coiled-coil containing protein kinase 1)
- Kl (klotho)
- Pdlim7 (PDZ and LIM domain 7)
- Ntf3 (neurotrophin 3)
- Hmox1 (heme oxygenase 1)
- Aifm1 (apoptosis-inducing factor, mitochondrion-associated 1)
- Atp6ap2 (ATPase, H+ transporting, lysosomal accessory protein 2)
- Xirp1 (xin actin-binding repeat containing 1)
- Mir1a-1 (microRNA 1a-1)
- Mir1a-2 (microRNA 1a-2)
- Il6 (interleukin 6)
- Hbegf (heparin-binding EGF-like growth factor)
- Vav3 (vav guanine nucleotide exchange factor 3)
- Kcne3 (potassium voltage-gated channel, Isk-related subfamily, gene 3)
- Col5a2 (collagen, type V, alpha 2)
- Adcy9 (adenylate cyclase 9)
- Sgcd (sarcoglycan, delta (dystrophin-associated glycoprotein))
- Ndufs6 (NADH:ubiquinone oxidoreductase core subunit S6)
- Tnni3 (troponin I, cardiac 3)
